Organism: Canis lupus familiaris
Source: Gene Ontology annotations
Aspect: biological process
Evidence codes: IEA electronic annotation

Genes annotated directly (2):
- NEUROG1 (neurogenin 1): involved in, IEA
- TIFAB (TIFA inhibitor): involved in, IEA

Further genes annotated to more specific terms (14):
- ACTN3 (actinin alpha 3)
- CTNNB1 (catenin beta 1)
- FGF3 (fibroblast growth factor 3)
- JPH2 (junctophilin 2)
- LMOD3 (leiomodin 3)
- MRTFB (myocardin related transcription factor B)
- MYF5 (myogenic factor 5)
- MYF6 (myogenic factor 6)
- MYOD1 (myogenic differentiation 1)
- MYOG (myogenin)
- SHOX2 (SHOX homeobox 2)
- TGFB1 (transforming growth factor beta 1)
- TWIST1 (twist family bHLH transcription factor 1)
- WNT3A (Wnt family member 3A)

GO term: regulation of muscle organ development
Any process that modulates the frequency, rate or extent of muscle development.
Identifier: GO:0048634
Parent terms: is a regulation of developmental process
Regulates: regulates muscle organ development
Child terms with annotated genes: regulation of striated muscle tissue development (14); negative regulation of muscle organ development (3); positive regulation of muscle organ development (10)
